# chd-type complex

Organism: Homo sapiens
Source: Harmonizome dataset GO Cellular Component Annotations
Set type: cellular component
Association: gene-cellular component associations from curated gene annotations
Measurement: association by literature curation

A SWI/SNF-type complex that contains a subunit from the CHD(Chromodomain helicase DNA-binding) family. The CHD family is characterized by two signature sequence motifs: tandem chromodomains located in the N-terminal region, and the SNF2-like ATPase domain located in the central region of the protein structure. (Gene Ontology, GO_0090545)

Genes (17):
- HDAC2 (histone deacetylase 2)
- MTA1 (metastasis associated 1)
- MTA2 (metastasis associated 1 family member 2)
- SALL1 (spalt like transcription factor 1)
- MBD3 (methyl-CpG binding domain protein 3)
- CHD4 (chromodomain helicase DNA binding protein 4)
- GATAD2A (GATA zinc finger domain containing 2A)
- APPL2 (adaptor protein, phosphotyrosine interacting with PH domain and leucine zipper 2)
- CHD3 (chromodomain helicase DNA binding protein 3)
- APPL1 (adaptor protein, phosphotyrosine interacting with PH domain and leucine zipper 1)
- SALL2 (spalt like transcription factor 2)
- NACC2 (NACC family member 2)
- HDAC1 (histone deacetylase 1)
- CHD5 (chromodomain helicase DNA binding protein 5)
- CSNK2A1 (casein kinase 2 alpha 1)
- RBBP4 (RB binding protein 4, chromatin remodeling factor)
- RBBP7 (RB binding protein 7, chromatin remodeling factor)

Link: http://amigo.geneontology.org/amigo/term/GO:0090545
